Organism: Rattus norvegicus
Source: miEAA, GO Annotations indirect mature

microRNAs (7):
rno-miR-384-5p rno-miR-24-3p rno-miR-30c-1-3p rno-miR-350 rno-miR-124-3p rno-miR-17-5p rno-miR-98-5p

microRNA set: phosphorylation (GO:0016310)
